# Adrenaline,noradrenaline inhibits insulin secretion

Organism: Rattus norvegicus
Source: Reactome, Enrichment Map gene sets
Note: members projected from human orthologs

Genes (20):
- Adcy5 (adenylate cyclase 5)
- Adcy6 (adenylate cyclase 6)
- Adra2a (adrenoceptor alpha 2A)
- Adra2c (adrenoceptor alpha 2C)
- Gnai1 (G protein subunit alpha i1)
- Gnai2 (G protein subunit alpha i2)
- Gnb1 (G protein subunit beta 1)
- Gnb2 (G protein subunit beta 2)
- Gnb3 (G protein subunit beta 3)
- Gnb4 (G protein subunit beta 4)
- Gnb5 (G protein subunit beta 5)
- Gng10-ps1 (G protein subunit gamma 10, pseudogene 1)
- Gng11 (G protein subunit gamma 11)
- Gng12 (G protein subunit gamma 12)
- Gng3 (G protein subunit gamma 3)
- Gng4 (G protein subunit gamma 4)
- Gng5 (G protein subunit gamma 5)
- Gng7 (G protein subunit gamma 7)
- Gng8 (G protein subunit gamma 8)
- Gngt1 (G protein subunit gamma transducin 1)

Identifier: R-RNO-400042.1
